S3 proximal cell, Kidney
Mus musculus, CellMarker 2.0

Papers: Representation and relative abundance of cell-type selective markers in whole-kidney RNA-Seq data. Kidney international 2019 (PMID 30826016)
Tissue: Kidney
Condition: normal

Marker genes (8):
- Cacng5 (calcium channel, voltage-dependent, gamma subunit 5): experiment (PMID 30826016)
- Gc (vitamin D binding protein): experiment (PMID 30826016)
- Gng13 (guanine nucleotide binding protein (G protein), gamma 13): experiment (PMID 30826016)
- Rbp4 (retinol binding protein 4, plasma): experiment (PMID 30826016)
- Slc22a13 (solute carrier family 22 (organic cation transporter), member 13): experiment (PMID 30826016)
- Slc23a3 (solute carrier family 23 (nucleobase transporters), member 3): experiment (PMID 30826016)
- Tff3 (trefoil factor 3, intestinal): experiment (PMID 30826016)
- Tgfbi (transforming growth factor, beta induced): experiment (PMID 30826016)
